# Golgi apparatus

Organism: Danio rerio
Source: Gene Ontology annotations
Aspect: cellular component
Evidence codes: IBA biological aspect of ancestor; IDA direct assay; IEA electronic annotation; ISS sequence or structural similarity

A membrane-bound cytoplasmic organelle of the endomembrane system that further processes the core oligosaccharides (e.g. N-glycans) added to proteins in the endoplasmic reticulum and packages them into membrane-bound vesicles. The Golgi apparatus operates at the intersection of the secretory, lysosomal, and endocytic pathways.

Genes annotated directly (20):
- smpd2a (sphingomyelin phosphodiesterase 2a): located in, IDA PMID:18678863
- rspo1 (R-spondin 1): located in, IDA PMID:20349143
- fibinb (fin bud initiation factor b): located in, IEA; ISS PMID:17196583
- tomt (transmembrane O-methyltransferase): located in, IDA PMID:28534737; IEA
- tsc1a (TSC complex subunit 1a): located in, IDA PMID:19008302
- mrap2a (melanocortin 2 receptor accessory protein 2a): located in, IDA PMID:24709359
- large2 (LARGE xylosyl- and glucuronyltransferase 2): is active in, IBA | located in, ISS PMID:15958417
- ubiad1 (UbiA prenyltransferase domain containing 1): located in, IDA PMID:23374346
- zdhhc18b (zDHHC palmitoyltransferase 18b): is active in, ISS; IBA
- ftcd (formimidoyltransferase cyclodeaminase): located in, IDA PMID:18678863; IEA
- nog1 (noggin 1): located in, IDA PMID:24752827
- prrc1 (proline-rich coiled-coil 1): located in, IDA PMID:20018846; IEA
- zdhhc18a (zDHHC palmitoyltransferase 18a): is active in, ISS; IBA
- fam20b (FAM20B glycosaminoglycan xylosylkinase): colocalizes with, IBA | located in, ISS
- mrap2b (melanocortin 2 receptor accessory protein 2b): located in, IDA PMID:24709359
- fam20ca (FAM20C golgi associated secretory pathway kinase a): colocalizes with, IBA | located in, IEA
- fam20cb (FAM20C golgi associated secretory pathway kinase b): colocalizes with, IBA | located in, IEA
- large1 (LARGE xylosyl- and glucuronyltransferase 1): is active in, IBA | located in, ISS; ISS PMID:15958417
- emc3 (ER membrane protein complex subunit 3): located in, IDA PMID:15716502
- gkap1 (G kinase anchoring protein 1): located in, IEA; ISS

Genes annotated directly: located in, IEA (183):
arf5, ergic3, extl3, mapk8ip3, mtus1a, ap3b2, cdh31, ap1m1, nav3, caln2, rab3gap1, vps53, ganaba, napga, otofb, si:dkeyp-19e1.3, myo6a, ap3b1a, caln1, rab38a, nedd4l, gak, golga2, pcsk5b, vps52,
relch, pcsk5a, pik3c2a, becn1, tbc1d23, rab38b, gga3b, plekha8, fgfr2, rpgrb, fam20cl, pcsk9, arfgap1, chst2a, cabp7b, zgc:112334, si:ch211-214j24.15, plk3, rnf122, cdh1, si:dkey-51a16.9, chst2b, rab32b, cabp7a, clvs2,
atp9a, ltap1, rab38c, syn1, cptp, myo6b, gga3a, ft2, nucb2a, scamp5a, ap1s3a, fut9b.3, ap1g2, cert1b, sgce, oxr1a, copg2, syndig1l, ocrl, si:dkey-110g7.8, scamp5b, hs3st1l1, casd1, oxr1b, fut9b.1,
pi4k2a, coq6, birc6, slc39a9, ft1, eipr1, ap1m3, vps41, yif1a, rab20, atp9b, apc2, ergic2, slc39a7, arfgef2, trappc10, cdc50ab, asap1b, tm9sf4, atp2c1, atp7b, trappc6b, snx1a, wdr11, fut9b.2,
arfip1, asap2b, pkdccb, rab14l, zmp:0000001132, yipf4, fer1l6, trappc9, ext2, syn2b, hs3st1, si:ch211-288d18.1, rpgra, agbl4, fut9b.6, scocb, dusp26, wu:fj42b12, plpp3, atp8a2, fut7, sulf2a, vps51, ganabb, obsl1b,
si:ch211-200p22.4, asap1a, ap3d1, tenm2a, tepsin, atp11b, yipf1, arfip2a, golph3b, si:ch211-220f16.2, sh3rf1, sec22bb, rab13, golph3l, golgb1, picalma, usp6nl, gdi1, yipf5, otofa, gask1b, picalmb, hook3, zgc:110286, fibina,
cul3a, stx16, fut9b.5, scoca, si:ch1073-440p11.2, angel1, trappc1, tenm2b, mon2, arfgef1, pcsk6, adcy3b, sec22ba, asap2a, zgc:77650, gbf1, adcy3a, arhgef2a, tmem45b, bet1, bpnt2, rab11fip3, gga1, fam91a1, postnb,
tmed5, chac1, arfip2b, sulf2b, clasp1a, si:dkey-30c15.12, nucb1, atp8a1

Genes annotated directly: is active in, IBA | located in, IEA (39):
- arfrp1 (ARF related protein 1)
- b4galt2 (beta-1,4-galactosyltransferase 2)
- b4galt3 (beta-1,4-galactosyltransferase 3)
- b4galt4 (beta-1,4-galactosyltransferase 4)
- b4galt7 (beta-1,4-galactosyltransferase 7)
- cdc50aa (cell division cycle 50 P4-ATPase accessory subunit Aa)
- chpf2 (chondroitin polymerizing factor 2)
- chpfa (chondroitin polymerizing factor a)
- csgalnact1a (chondroitin sulfate N-acetylgalactosaminyltransferase 1a)
- csgalnact2 (chondroitin sulfate N-acetylgalactosaminyltransferase 2)
- ext1a (exostosin glycosyltransferase 1a)
- ext1b (exostosin glycosyltransferase 1b)
- ext1c (exostoses (multiple) 1c)
- galnt2 (UDP-N-acetyl-alpha-D-galactosamine:polypeptide N-acetylgalactosaminyltransferase 2)
- gask1a (golgi associated kinase 1A)
- golga4 (golgin A4)
- gorasp1a (golgi reassembly stacking protein 1a)
- gorasp1b (golgi reassembly stacking protein 1b)
- gper1 (G protein-coupled estrogen receptor 1)
- ndst1a (N-deacetylase/N-sulfotransferase (heparan glucosaminyl) 1a)
- ndst1b (N-deacetylase/N-sulfotransferase (heparan glucosaminyl) 1b)
- osbpl11 (oxysterol binding protein-like 11)
- rab18b (RAB18B, member RAS oncogene family)
- si:dkey-199f5.8 (si:dkey-199f5.8)
- slc30a6 (solute carrier family 30 member 6)
- slc30a7 (solute carrier family 30 member 7)
- sorl1 (sortilin-related receptor, L(DLR class) A repeats containing)
- stk25b (serine/threonine kinase 25b)
- tmed2 (transmembrane p24 trafficking protein 2)
- tmed7 (transmembrane p24 trafficking protein 7)
- tmf1 (TATA element modulatory factor 1)
- tpst1 (tyrosylprotein sulfotransferase 1)
- trip11 (thyroid hormone receptor interactor 11)
- vamp7 (vesicle associated membrane protein 7)
- vti1a (vesicle transport through interaction with t-SNAREs 1A)
- yipf3 (Yip1 domain family, member 3)
- zdhhc21 (zDHHC palmitoyltransferase 21)
- zdhhc23b (zDHHC palmitoyltransferase 23b)
- zfpl1 (zinc finger protein-like 1)

Genes annotated directly: located in, ISS; IEA (15):
- golga5 (golgin A5)
- rasef2 (RAS and EF-hand domain containing 2)
- clasp2 (cytoplasmic linker associated protein 2)
- calua (calumenin a)
- calub (calumenin b)
- gorab (golgin, RAB6 interacting)
- pdgfra (platelet-derived growth factor receptor, alpha polypeptide)
- trappc11 (trafficking protein particle complex subunit 11)
- kbtbd8 (kelch repeat and BTB domain containing 8)
- rabl3 (RAB, member of RAS oncogene family-like 3)
- ift20 (intraflagellar transport 20 homolog (Chlamydomonas))
- wwox (WW domain containing oxidoreductase)
- fam174b (family with sequence similarity 174 member B)
- yif1b (Yip1 interacting factor homolog B (S. cerevisiae))
- dnm1l (dynamin 1L)

Genes annotated directly: is active in, IBA (94):
zdhhc16a, heatr5b, inpp5e, wdr44, rab25a, galnt12, golim4b, chpt1, zgc:110410, tmem167a, zdhhc8b, ykt6, chpfb, zdhhc20a, mbtps1, glceb, zdhhc24, ift57, rnf144ab, galnt9, mosmoa, zdhhc6, elmod3, selenoh, galnt8a.1,
b4galnt3a, arhgap21b, plod1a, trappc12, sort1a, rnf144aa, cav1, grinab, rab11a, galnt1, prepl, slc30a1a, galnt13, clcn3, ndfip1l, aplp1, pla2g4aa, tmed6, zdhhc11, gbgt1l3, mgat1b, tbc1d5, zdhhc16b, gnptg, selenoi,
stk24b, gbgt1l8, clcn5a, tango2, rab1aa, bicd1a, galnt16, sort1b, tbc1d22b, galnt18b, glt8d1, pde4dip, mgat1a, pla2g4ab, galnt8b.1, cdk5rap2, tmbim1a, entpd4, selenok, golm1, nmnat2, slc30a1b, si:ch73-95l15.5, rab41, galnt7,
heatr5a, galnt3, galnt11, parm1, si:ch211-212k18.15, cept1a, stk25a, b4galnt4b, faim2b, st6gal1, st6gal2a, rab33bb, gpr107, b4galnt3b, galnt17, sorcs1, si:ch211-284o19.8, ndst2a, psmg1

Genes annotated directly: is active in, IBA | located in, ISS; IEA (7):
- optn (optineurin)
- drc4 (dynein regulatory complex subunit 4)
- lysmd3 (LysM, putative peptidoglycan-binding, domain containing 3)
- b4galt5 (beta-1,4-galactosyltransferase 5)
- cert1a (ceramide transporter 1a)
- zdhhc1 (zDHHC palmitoyltransferase 1)
- slc30a5 (solute carrier family 30 member 5)

Genes annotated directly: is active in, IBA | located in, ISS (11):
zdhhc2, gnptab, rxylt1, zdhhc12b, zdhhc3a, zdhhc12a, zdhhc9, b4gat1, mosmob, zdhhc7, pxylp1

Genes annotated directly: located in, ISS (9):
emp2, lpcat1, dnmbp, shha, arl3b, lyset, slc35a4, mmgt1, psen1

Further genes annotated to more specific terms (283):
sting1, si:dkey-160o24.3, chst3a, zgc:153240, map6b, slc35b1, litaf, sh3glb1b, rock1, tjap1, pcsk7, atl1, rfng, dop1b, pikfyve, hs3st3b1a, zdhhc23a, slc39a13, slc35e3, gcnt4b.1, hs2st1b, mymk, st3gal1l, abca5, im:7160088,
atp8b1, usp32, usta, slc35d1b, stx10, slc16a13, slc35d3, map6a, b3gat1a, gosr1, lpcat2, trappc2l, xylt2, tnksa, man1a2, chst14, asah2, cog1, armh3, sys1, atp8b4, tmem79b, acbd3, cltcb, b3gat3,
gad2, pofut4, leprot, gcnt4b.2, galntl6, acer2, cog3, st8sia7.1, fzd5, st6galnac, stx12l, sar1aa, clstn2a, mapkap1, maneal, pgap3, cltcl1, marchf9, slc35a3a, sgms2a, trappc2, chst12b.4, scfd1, golga3, arhgef38,
bet1l, b3gat1b, pi4k2b, rhbdf1a, b4galt1, gcnt7, cltb, nsfa, sppl2b, man2a2, vcpip1, b3gnt2a, chst12b.5, zdhhc17, cog6, tmem181, chst8, stx5al, tmem167b, chst11, napepld, si:ch211-225b10.3, st8sia1, cltca, slc66a2,
ldlrad4b, tmed8, b3gnt3.3, csgalnact1b, slc9d1, b3gnt3.1, wu:fb13g09, b3gnt9, golt1ba, atp8b5a, trim23, hace1, mgat4a, si:dkey-246g23.4, surf4, sacm1lb, zgc:101663, spring1, gcnt4a, elapor1, st8sia6, cav4a, gal3st2, st6galnac1.1, chst12b.6,
baiap3, arl3a, smpd4, si:dkey-175m17.6, b3galnt2, tmem79a, chst12a, chst13, st6galnac6, clstn2b, zgc:162255, agrp, slc18a3a, st6galnac5a, st3gal1, unc50, aldh7a1, st3gal2, arfgap2, st6galnac2, b4galnt1b, chst1, aftphb, sh3bp5a, naa60,
b3galt10.2, sacm1la, atp8b3, b3gnt5a, dop1a, gal3st4, si:ch211-269c21.2, trappc14, pofut3, arl5a, atp8b5b, sec16a, st8sia5, shhb, scap, pdcd10b, tnksb, abcb6b, cog5, aftpha, marchf4a, st3gal3b, tmem87b, zdhhc13, galnt14,
chst12b.3, marchf2, snap29, b3gnt3.2, yipf6, wls, galnt10, blzf1, kdelr2a, b4galnt2.1, mfng, wscd2, psenen, lman2, clstn1, abcc12, fndc3a, pdcd10a, slc35a5, osbpl10a, slc35b4, si:dkey-121b10.7, slc18a3b, slc35a2, b3gnt2l,
clstn3, psen2, pitpnb, gal3st1a, phaf1, fut8b, pld1a, clcc1, gal3st1b, osbpl10b, sdf4, kdelr3, slc50a1, tmco1, vps45, b3gnt2b, man1a1, st3gal3a, rhbdf1b, st6galnac5b, map6d1, stx12, glg1a, pgap2, ndst2b,
snapin, si:ch211-216b21.2, hs3st4, nras, mgat4b, uxs1, copb1, chst7, sgms1a, rab34b, gal3st3, mtor, golga7bb, cnsta, abcb6a, ece2b, zmp:0000001331, rnf24, si:ch73-91k6.2, gba2, gphra, golim4a, slc35c1, fut8a, atp8b2,
b4galnt4a, galnt8b.2, ldlrad4a, arhgap21a, dennd5a, rab44, cog4, ndst3, golt1a, ergic1, man2a1, chst10, st8sia7.2, slc10a7, b3galt1a, hpda, srgn, ihhb, vrk1, sh3glb1a, bace2, si:ch73-62b13.1, dbnlb, manea, necab3,
slc71a1-1, tspan36, zgc:162698, b3galt4, trappc13, pomgnt1, b3gnt5b, gcnt3

Identifier: GO:0005794
Synonyms: Golgi complex
Parent terms: is a intracellular membrane-bounded organelle; part of cytoplasm; part of endomembrane system
Child terms with annotated genes: Golgi membrane (319); GARP complex (3); Golgi lumen (6); cis-Golgi network (12); COG complex (5); COPI vesicle coat (2); clathrin coat of trans-Golgi network vesicle (10); Golgi apparatus subcompartment (141); TRAPPII protein complex (4); TRAPPIII protein complex (1)
